Organism: Danio rerio
Source: ZFIN single-gene phenotypes, by affected structure or process
Aspect: biological process

Genes whose perturbation gives this phenotype (4):
- ids (iduronate 2-sulfatase): (decreased occurrence) ids<ia200/ia200> ZDB-PUB-240417-9
- ahrrb (aryl hydrocarbon receptor repressor b): (disrupted) TL + MO1-ahrrb ZDB-PUB-090616-20
- otpa (orthopedia homeobox a): (behavioral quality of a process) otpa<m866/m866> ZDB-PUB-170119-15
- fmr1 (fragile X messenger ribonucleoprotein 1): (process quality) fmr1<hu2787/hu2787> ZDB-PUB-170823-3

Further genes annotated to more specific terms (203):
unm_t31453, ntrk2b, fcsk, npy, pcgf1, prkcaa, hpn, unm_t31186, scfd1, unm_t31216, lmna, ascl1a, unm_t30791, unm_t31352, vrk1, unm_t30929, unm_t31085, unm_t31327, pglyrp5, gp1ba, atp6v0ca, znf536, unm_t30860, trappc11, unm_t31214,
tars1, unm_t30933, unm_t31185, unm_t30893, unm_t31486, selenoh, unm_t30862, f8, spns1, unm_t31001, unm_t31412, snrpd1, unm_t31213, unm_t31439, unm_t31159, smo, psm6, th, c1ql4l, hsp90b1, eif3d, unm_t31438, unm_t31284, unm_t31019, pmm2,
unm_t31303, unm_t31084, unm_t30857, unm_t31483, stat3, pycr1a, ocrl, pink1, myd88, unm_t31017, unm_t30891, unm_t31388, f7, unm_t31422, unm_t31476, ddx18, epb41b, psm7, sod2, minar1, unm_t31392, unm_t30931, unm_t31440, dram1, unm_t31160,
ifng1, unm_t31161, ybx1, ifng1r, unm_t30855, unm_t30917, rpl11, cep290, rad52, unm_t31310, katnal2, sirt1, polg, unm_t30861, egfl7, sec63, drd2a, unm_t31090, gba1, unm_t31006, unm_t31018, unm_t31082, g6fl, unm_t31421, smc1al,
unm_t30856, mir142a, vim, dcbld2, itga2b, eftud2, unm_t31164, cftr, tert, apobec2a, polr2g, sec13, mmp9, unm_t30930, unm_t31504, atf6, gon4lb, unm_t31489, unm_t31390, unm_t31503, rag1, cep164, smarcad1a, unm_t31488, unm_t30926,
unm_t31387, nlrc3l, unm_t31079, unm_t30915, unm_t31505, lrrtm4l1, nfe2, slc16a6a, unm_t31389, dhcr7, unm_t31487, unm_t30858, unm_t30914, unm_t31302, iars1, unm_t30922, unm_t31312, atp5if1a, clint1a, unm_t30900, unm_t30924, unm_t31437, lig4, shank3a, dtl,
sprtn, unm_t30918, unm_t31311, polr2d, unm_t31119, lrrc32, lig3, unm_t30919, irf8, dnajb6b, unm_t31242, ikbkb, unm_t31423, unm_t31301, rad51, unm_t31080, esama, unm_t30916, unm_t31477, stmp1, unm_t30854, unm_t30932, bambia, unm_t30925, smyd1b,
polg2, prst, unm_t31474, cnot1, fkrp, terf2, fktn, prkcbb, foxj1a, unm_t31285, pank2, unm_t30923, duox, unm_t30863, unm_t31215, ptpn6, apobec2b, unm_t31000, unm_t31485, tp53, unm_t31484, tafa2, ogg1, unm_t30895, unm_t31386,
unm_t30892, unm_t30846, atp6v1h

Phenotype: response to stress
Any process that results in a change in state or activity of a cell or an organism (in terms of movement, secretion, enzyme production, gene expression, etc.) as a result of a disturbance in organismal or cellular homeostasis, usually, but not necessarily, exogenous (e.g. temperature, humidity, ionizing radiation).
Identifier: GO:0006950
Parent terms: is a response to stimulus
Child terms with annotated genes: response to hypoxia (3); defense response (71); response to osmotic stress (1); response to oxidative stress (2); response to heat (1); response to wounding (77); cellular response to stress (53); multicellular organismal response to stress (14); response to topologically incorrect protein (10); response to starvation (1)
